Disease: primary ovarian insufficiency 16
Species: Xenopus laevis
Database: Alliance of Genome Resources disease annotations
Description: A primary ovarian insufficiency that is characterized by onset of amenorrhea early in the fourth decade of life, accompanied by elevated follicle-stimulating hormone levels and low estradiol levels and that has material basis in heterozygous mutation in the BNC1 gene on chromosome 15q25.
Identifier: DOID:0080873
Synonyms: genetic non-acquired premature ovarian failure; POF16; premature ovarian failure 16
Parent terms: is a autosomal dominant disease; is a primary ovarian insufficiency
Evidence codes: IEA electronic annotation

Associated genes (2):
- bnc1.L (basonuclin zinc finger protein 1 L homeolog): implicated via orthology, IEA based on BNC1 (Hsa)
- bnc1.S (basonuclin zinc finger protein 1 S homeolog): implicated via orthology, IEA based on BNC1 (Hsa)
